Organism: Danio rerio
Source: Alliance of Genome Resources disease annotations
Evidence codes: IEA electronic annotation

Associated genes (1):
- suclg1 (succinate-CoA ligase GDP/ADP-forming subunit alph): implicated via orthology, IEA based on SUCLG1 (Hsa)

Disease: mitochondrial DNA depletion syndrome 9
A mitochondrial DNA depletion syndrome that is characterized by infantile onset of hypotonia, lactic acidosis, severe psychomotor retardation, progressive neurologic deterioration, and excretion of methylmalonic acid, and has material basis in autosomal recessive inheritance of homozygous or compound heterozygous mutation in the alpha subunit of the succinate-CoA ligase gene on chromosome 2p11.
Identifier: DOID:0080128
Synonyms: fatal infantile lactic acidosis; Mitochondrial DNA Depletion Syndrome 9 (Encephalomyopathic Type with Methylmalonic Aciduria); mitochondrial DNA depletion syndrome 9 (encephalomyopathic with methylmalonic aciduria); MTDPS9; SUCLG1-RELATED CONDITION
Parent terms: is a autosomal recessive disease; is a mitochondrial DNA depletion syndrome; is a lactic acidosis; is a Succinate-Coa Ligase Deficiency
